Organism: Drosophila melanogaster
Source: Gene Ontology annotations
Aspect: molecular function
Evidence codes: IDA direct assay; IEA electronic annotation; ISS sequence or structural similarity

Genes annotated directly (10):
- CG12896 (uncharacterized protein): enables, IEA
- DJ-1alpha (DJ-1alpha): enables, ISS
- dj-1beta (dj-1beta): enables, ISS
- Prx1: enables, IDA PMID:33920774; IEA; ISS
- Prx2: enables, IDA PMID:33920774; IEA
- Prx3: enables, IDA PMID:33920774; IEA
- Prx4: enables, IDA PMID:33920774; IEA
- Prx6a: enables, IDA PMID:11677042; IEA
- Prx6b: enables, IDA PMID:11677042; IEA
- Prx6c: enables, IDA PMID:11677042; IEA

Further genes annotated to more specific terms (3):
Gpxl, Prx5, Gtpx

GO term: peroxiredoxin activity
Catalysis of the reaction: [protein]-dithol + ROOH = [protein]-disulfide + H2O + ROH.
Identifier: GO:0051920
Synonyms: PRDX activity; Prx activity
Parent terms: is a peroxidase activity
Child terms with annotated genes: thioredoxin-dependent peroxiredoxin activity (9)
